microRNA set: synaptic vesicle targeting (GO:0016080)
Species: Homo sapiens
Database: miEAA, GO Annotations indirect mature

microRNAs (12):
hsa-miR-1238-3p hsa-miR-1251-3p hsa-miR-1825 hsa-miR-31-3p hsa-miR-3158-3p hsa-miR-371b-3p hsa-miR-4290 hsa-miR-4446-3p hsa-miR-4705 hsa-miR-5088-5p hsa-miR-5587-3p hsa-miR-670-3p
